microRNA set: Long-term depression
Species: Rattus norvegicus
Database: miEAA, KEGG mature

microRNAs (8):
rno-miR-206-3p rno-miR-378a-3p rno-miR-290 rno-miR-181a-5p rno-miR-1-3p rno-let-7a-5p rno-miR-320-3p rno-miR-30e-5p
